NEUROD2 (neuronal differentiation 2)
Homo sapiens, GTRD 20.06

Method: at least one ChIP-seq meta-cluster of the factor in the promoter, -1000 to +100 bp from the transcription start site

Bound genes (8):
ENSG00000262352, AGPAT3, PPFIA1, ENSG00000205622, STAT6, AL136131.2, PCGF3, NSD1
